# H3-H4 histone complex chaperone activity

Organism: Danio rerio
Source: Gene Ontology annotations
Aspect: molecular function
Evidence codes: IBA biological aspect of ancestor

A histone chaperone that carries a H3-H4 histone complex.

Genes annotated directly (1):
- chaf1a (chromatin assembly factor 1, subunit A (p150)): enables, IBA

Identifier: GO:0000510
Synonyms: H3-H4 histone carrier activity
Parent terms: is a histone chaperone activity
